# SLC16A3

Organism: Homo sapiens
Source: miEAA, miRTarBase mature

microRNAs (31):
- hsa-miR-4710
- hsa-miR-4519
- hsa-miR-7162-5p
- hsa-miR-6785-5p
- hsa-miR-6727-3p
- hsa-miR-6783-5p
- hsa-miR-98-5p
- hsa-miR-516b-3p
- hsa-miR-7160-3p
- hsa-miR-516a-3p
- hsa-miR-6883-5p
- hsa-miR-6804-5p
- hsa-miR-16-5p
- hsa-miR-2115-5p
- hsa-miR-3135a
- hsa-miR-4740-3p
- hsa-miR-149-3p
- hsa-miR-3616-3p
- hsa-miR-5693
- hsa-miR-4728-5p
- hsa-miR-6886-5p
- hsa-miR-1226-5p
- hsa-miR-6825-5p
- hsa-miR-4721
- hsa-miR-3074-5p
- hsa-miR-4722-3p
- hsa-miR-3677-5p
- hsa-miR-873-3p
- hsa-miR-4274
- hsa-miR-6747-3p
- hsa-miR-6824-5p
